CYCLOHEXANONE
Homo sapiens, DSigDB

Evidence: PubChem bioassay activity

Targets (1):
- RAD52 (RAD52 DNA repair protein)
